Bacteremia due to Methicillin resistant Staphylococcus aureus
Homo sapiens, DisGeNET, all sources

UMLS: C4040349
Class: Disease or Syndrome

Score below 0.1, mostly text-mined (7):
- IL10 (interleukin 10)
- CD99 (CD99 molecule (Xg blood group))
- SEA (S13 erythroblastosis (avian) oncogene homolog)
- SLC9A6 (solute carrier family 9 member A6)
- MAU2 (MAU2 sister chromatid cohesion factor)
- CHPT1 (choline phosphotransferase 1)
- DHDDS (dehydrodolichyl diphosphate synthase subunit)
